MBD1 (methyl-CpG binding domain protein 1)
Homo sapiens, RegNetwork

Targets (21):
IGF2 CHAF1A PIAS2 ATF7IP ALOX5 MGMT HIPK3 OASL SMAD7 SMAD1 PIAS1 ATF7IP2 CBX5 SETDB1 SUV39H1 IRF8 SMAD9 SMAD3 ABCB1 SMAD5 HDAC3
